Gene set: Ganglioside GD3 (d18:1/18:0)
Species: Homo sapiens
Database: Harmonizome dataset HMDB Metabolites of Enzymes
Link: http://www.hmdb.ca/metabolites/HMDB04914
Set type: metabolite
Association: protein-metabolite associations by manual literature curation
Measurement: association by literature curation

Genes (41):
B3GALT5, B3GNT5, B4GALNT1, CD1A, CD1B, CD1C, CD1D, CD1E, CPTP, GBA2, GBGT1, GLTP, GLTPD2, GM2A, GPAA1, LBP, NPC2, PIGA, PIGB, PIGC, PIGF, PIGG, PIGH, PIGK, PIGL,
PIGM, PIGN, PIGO, PIGP, PIGQ, PIGS, PIGT, PIGU, PIGV, PIGW, PIGX, PIGY, PIGZ, PLEKHA8, PLEKHA8P1, ST8SIA1
